GO term: inflammatory response
Species: Mus musculus
Database: Gene Ontology annotations
Description: The immediate defensive reaction (by vertebrate tissue) to infection or injury caused by chemical or physical agents. The process is characterized by local vasodilation, extravasation of plasma into intercellular spaces and accumulation of white blood cells and macrophages.
Identifier: GO:0006954
Parent terms: is a defense response
Child terms with annotated genes: leukocyte activation involved in inflammatory response (39); inflammatory response to antigenic stimulus (51); leukocyte migration involved in inflammatory response (27); acute inflammatory response (62); production of molecular mediator involved in inflammatory response (32); chronic inflammatory response (16); pyroptotic inflammatory response (52); inflammatory response to wounding (29); inflammasome-mediated signaling pathway (36); neuroinflammatory response (66)
Aspect: biological process
Evidence codes: IBA biological aspect of ancestor; IDA direct assay; IEA electronic annotation; IEP expression pattern; IGI genetic interaction; IMP mutant phenotype; IPI physical interaction; ISO sequence orthology; ISS sequence or structural similarity; NAS non-traceable author statement; TAS traceable author statement

Genes annotated directly (204):
- A2ml1: acts upstream of or within, IMP (occurs in middle ear) PMID:38759260
- Abcc1: acts upstream of or within, IMP (occurs in lung) PMID:11238654
- Abcg2: acts upstream of or within, IMP (occurs in brain) PMID:22578166
- Acer3: involved in, IMP PMID:26938296
- Ackr1: acts upstream of or within, IMP PMID:10961863 | involved in, IEA; IBA
- Adam8: involved in, IBA; ISO
- Adamdec1 (ADAM-like, decysin 1): acts upstream of or within, IMP (occurs in fibroblast) PMID:35085231; IMP (occurs in colon) PMID:35085231
- Afap1l2: involved in, IBA; IEA; ISO
- Ager (advanced glycosylation end product-specific receptor): acts upstream of or within, IGI with Tnf PMID:21148126; IGI with S100a7a PMID:21148126
- Agr2: acts upstream of or within, IMP PMID:31040128 | involved in, IBA
- Agtr1a: acts upstream of or within, IGI with Agtr1b PMID:19404405; IGI with Agtr2 PMID:19404405 | involved in, IBA
- Agtr1b (angiotensin II receptor, type 1b): acts upstream of or within, IGI with Agtr1a PMID:19404405; IGI with Agtr2 PMID:19404405 | involved in, IBA
- Agtr2: acts upstream of or within, IGI with Agtr1a PMID:19404405; IGI with Agtr1b PMID:19404405 | involved in, IEA; IBA
- Aif1: involved in, ISS
- Akt1: acts upstream of or within, IDA PMID:14730361 | involved in, IGI with Cntnap2 PMID:31874168; IGI with Mtor PMID:31874168
- Alox5: acts upstream of or within, IMP PMID:11867678
- Anxa1: involved in, IMP PMID:18802107
- Ap3b1: acts upstream of or within, IGI with Ap3b1 PMID:12777251
- Asb3: acts upstream of or within, IMP PMID:39162488
- Axl: acts upstream of or within, IMP PMID:16627783
- Bloc1s6: involved in, IGI with Fbn1 PMID:17496220
- Blvra: acts upstream of or within, IMP (part of response to lipopolysaccharide) PMID:25239864; IMP (occurs in macrophage) PMID:30952817; IMP (occurs in liver) PMID:34610553
- Bmp2: involved in, IEP PMID:12151307
- Bmp6: involved in, IEP PMID:12151307
- Bmpr1b: involved in, IEP PMID:12151307
- C1qtnf4: acts upstream of or within, IMP (occurs in macrophage) PMID:33080044
- Calca: acts upstream of or within, IDA PMID:7698182
- Ccdc92: acts upstream of or within, IMP PMID:36594018
- Ccl12: involved in, IDA PMID:8996246; IBA
- Ccl3: involved in, ISS; IBA
- Ccl5: acts upstream of or within, IMP PMID:23696660 | involved in, IBA
- Ccl7: acts upstream of or within, ISO | involved in, IBA
- Ccr1: acts upstream of or within, IMP PMID:9166425; ISO | involved in, IEA; IBA
- Ccr1l1: acts upstream of or within, ISO | involved in, IEA; IBA
- Ccr2: acts upstream of or within, IMP PMID:10946288 | involved in, IEA; IBA
- Ccr4: acts upstream of or within, IMP PMID:10811868 | involved in, IEA
- Ccr7 (C-C motif chemokine receptor 7): involved in, TAS PMID:16621978; NAS PMID:20638137; IEA
- Ccrl2: involved in, IDA PMID:18794339; IBA
- Cd2ap: acts upstream of or within, IMP PMID:14512504
- Cd40lg: involved in, ISS; IEA; ISO
- Cd47 (CD47 antigen (Rh-related antigen, integrin-associated signal transducer)): acts upstream of or within, IDA PMID:28228282
- Cela1: acts upstream of or within, IMP PMID:17222338 | involved in, IBA
- Cfh: acts upstream of or within, IGI with Cr2 (has input Cr2) PMID:19828624; IDA PMID:25768663; IMP PMID:26149919; IMP PMID:28228282 | involved in, IEA
- Chi3l1: involved in, ISS; IEA
- Chil3: acts upstream of or within, TAS PMID:11733538
- Cldn17: acts upstream of or within, IMP PMID:35681477
- Cntnap2: involved in, IGI with Mtor PMID:31874168; IGI with Akt1 PMID:31874168
- Col6a1: acts upstream of or within, IMP PMID:19114551; IMP PMID:24302007
- Cp: acts upstream of or within, IMP (occurs in liver) PMID:36261001
- Cr2: acts upstream of or within, IGI with Cfh (has input Cfh) PMID:19828624
- Crh (corticotropin releasing hormone): acts upstream of or within, IMP PMID:15159534 | involved in, ISO
- Crlf2: acts upstream of or within, IMP (occurs in lung) PMID:16142237
- Csrp3: acts upstream of or within, IMP PMID:29634311
- Cul3: involved in, IMP PMID:25250572
- Cxcl15: acts upstream of or within, IDA PMID:10228029 | involved in, IBA
- Cybb: involved in, IMP PMID:24739962
- Cyp26b1: acts upstream of or within, IMP PMID:23991089
- Dmd: acts upstream of or within, IMP PMID:20716577
- Dmkn: acts upstream of or within, IMP PMID:31669414
- Dpep1: involved in, IMP PMID:31442408
- Dsg1a: involved in, IMP PMID:34905516; IEA
- Dsg1b: involved in, IMP PMID:34905516; IEA
- Dsg1c: involved in, IMP PMID:34905516
- Ecm1: acts upstream of or within, IMP PMID:21217760
- Elf3: involved in, ISS; IEA
- Epg5: acts upstream of or within, IMP PMID:34520306
- Epha2 (Eph receptor A2): acts upstream of or within, IMP PMID:19443703
- Epsti1 (epithelial stromal interaction 1): acts upstream of or within, IMP PMID:29217193
- F2r: acts upstream of or within, IMP PMID:18305483
- Fabp1: acts upstream of or within, IMP PMID:31905021
- Fam114a1: acts upstream of or within, IMP PMID:35671117
- Fam3c: acts upstream of or within, IMP PMID:37226685
- Fam3d: acts upstream of or within, IMP PMID:33219235
- Fbn1: involved in, IGI with Bloc1s6 PMID:17496220
- Fbxw10: acts upstream of or within, IMP PMID:31400758
- Fchsd1: acts upstream of or within, IDA PMID:34168078; IMP PMID:34168078
- Fkrp: acts upstream of or within, IMP PMID:27711214; IMP PMID:29625576
- Fosl1: acts upstream of or within, IMP PMID:30990796
- Fosl2: acts upstream of or within, IDA PMID:30233597; IDA PMID:32610127; IMP PMID:32610127
- Fut7: involved in, ISS; ISO
- Gata3: involved in, IMP PMID:34644537
- Ggt5: acts upstream of or within, IMP PMID:12163373 | involved in, IBA
- Gkn2: acts upstream of or within, IMP PMID:32226647
- Gpr141: acts upstream of or within, IMP (occurs in spinal cord) PMID:38226682 | involved in, IBA
- Gpr39: acts upstream of or within, IMP PMID:38306424
- Gstp1 (glutathione S-transferase, pi 1): involved in, IDA PMID:16023107
- Gusb: acts upstream of or within, IMP (occurs in microglial cell) PMID:32102934; IMP (occurs in brain) PMID:32102934
- H2bc1: acts upstream of or within, IMP PMID:17690254
- Hdac5: involved in, TAS PMID:12711221
- Hdac7: involved in, TAS PMID:12711221
- Hdac9: involved in, TAS PMID:12711221
- Hmga1: acts upstream of or within, IDA PMID:32123163
- Hmgb1: involved in, TAS PMID:20826760; IEA; ISO
- Hnrnpa0: involved in, IDA PMID:12456657
- Hps1 (HPS1, biogenesis of lysosomal organelles complex 3 subunit 1): acts upstream of or within, IGI with Hps1 PMID:12777251
- Hrh4: acts upstream of or within, TAS PMID:11561071 | involved in, IEA
- Hspa12a: acts upstream of or within, IMP (occurs in liver) PMID:30455376
- Hyal1: involved in, ISS; IEA; ISO
- Ido1: acts upstream of or within, IMP PMID:18480171
- Il13: acts upstream of or within, IMP PMID:15647285 | involved in, IBA
- Il18: acts upstream of or within, IGI with Krt1 PMID:23132931 | involved in, IEA; IBA
- Il1b: involved in, IEA; IBA; ISO
- Il1rl1: involved in, IMP PMID:34644537
- Il1rl2: acts upstream of or within, IMP (occurs in ear) PMID:32345660
- Il25: acts upstream of or within, IMP PMID:11714825; IDA PMID:12077275; IDA PMID:18768888
- Il36a: acts upstream of or within, TAS PMID:10744718 | involved in, IEA; IBA
- Il6: involved in, IBA; ISO
- Irf3: acts upstream of or within, IMP (occurs in adipocyte) PMID:34957483
- Itgav: involved in, TAS PMID:20826760
- Itgb6: acts upstream of or within, IMP PMID:15963261
- Itih5: acts upstream of or within, IMP (occurs in stem cell; occurs in adipose tissue) PMID:39198923
- Kcnj8: acts upstream of or within, IMP PMID:29540778
- Kit: involved in, IMP PMID:18454155
- Kprp: acts upstream of or within, IMP PMID:30905808
- Krt16: involved in, IMP PMID:24218583
- Lat (linker for activation of T cells): acts upstream of or within, IMP PMID:16002666 | involved in, IBA
- Lcn10: acts upstream of or within, IMP (occurs in macrophage) PMID:35757735; IMP (occurs in endothelial cell) PMID:37392461
- Letmd1: acts upstream of or within, IMP (occurs in macrophage) PMID:31980577
- Lias: acts upstream of or within, IMP PMID:18845616
- Lilrb4a: acts upstream of or within, IMP PMID:17761953; IMP PMID:23431396
- Lipa: acts upstream of or within, IMP PMID:14644759; IMP PMID:30639734
- Loxl3: involved in, IMP PMID:28065600
- Lrrc25: acts upstream of or within, IMP PMID:30340835
- Lta: acts upstream of or within, TAS PMID:10415063; TAS PMID:8171322; TAS PMID:8387893; TAS PMID:9133428; 1 more
- Map2k3: acts upstream of or within, IMP PMID:10097111; IMP PMID:10202148
- Mapkapk2: involved in, IMP PMID:10559880; IBA
- Mcemp1: acts upstream of or within, IMP (occurs in lung) PMID:37041174
- Mecom: acts upstream of or within, IMP PMID:17029558
- Mefv: involved in, ISS; ISO
- Mfhas1: involved in, IMP PMID:26599367; ISS; IBA; IEA; 1 more
- Mims2: acts upstream of or within, IMP PMID:39000360
- Mir883b: acts upstream of or within negative effect, IDA PMID:23015294; IMP PMID:23015294
- Mtor: involved in, IGI with Cntnap2 PMID:31874168; IGI with Akt1 PMID:31874168
- Muc19: acts upstream of or within, IMP PMID:37475871
- Myd88: acts upstream of or within, IMP PMID:18509511; IMP PMID:25084278
- Naglu: acts upstream of or within, IMP PMID:18509511; IMP PMID:25524704; IMP PMID:26147524
- Naip2: involved in, IMP PMID:21874021
- Naip5: involved in, IMP PMID:21874021
- Naip6: involved in, IMP PMID:21874021
- Ncf1: acts upstream of or within, IMP PMID:11867678
- Ndp: acts upstream of or within, IMP PMID:29654250
- Ndufs4: acts upstream of or within, IMP PMID:25652399
- Nfe2l2 (nuclear factor, erythroid derived 2, like 2): acts upstream of or within, IMP PMID:24486487
- Nfix: acts upstream of or within, IMP PMID:32183151
- Nfkbib (nuclear factor of kappa light polypeptide gene enhancer in B cells inhibitor, beta): acts upstream of or within, IGI with Nkiras2 (occurs in embryonic fibroblast) PMID:25220458
- Nfkbiz: acts upstream of or within, IDA PMID:11086164 | involved in, IMP PMID:15491998; IMP PMID:18441309; IMP PMID:23453632; IMP PMID:26460049; 3 more
- Ninj1: involved in, IMP PMID:24347169; ISO
- Nkiras2: acts upstream of or within, IGI with Nfkbib (occurs in embryonic fibroblast) PMID:25220458; IMP (occurs in embryonic fibroblast) PMID:25220458
- Nlrc4: acts upstream of or within, IMP PMID:15190255 | involved in, IMP PMID:16648852; IMP PMID:16648853; IMP PMID:21874021; IMP PMID:22484733; 1 more
- Nlrp3: involved in, IDA PMID:28847925; IDA PMID:40419769; ISS; ISO
- Nod2: involved in, TAS PMID:15967716
- Nos2: involved in, TAS PMID:12855682; IBA
- Nrros: involved in, IMP PMID:24739962; IBA
- P2rx7: acts upstream of or within, IMP PMID:12055263; IMP PMID:16969386
- Pikfyve: involved in, IMP PMID:25178411
- Pja2: involved in, ISS; IEA; ISO
- Pla2g7: acts upstream of or within, TAS PMID:7592717
- Plaa: acts upstream of or within, IDA PMID:2052621 | involved in, IBA
- Plp1: acts upstream of or within, IGI with Tspan2 PMID:24038504
- Polb: acts upstream of or within, IMP PMID:24388753
- Pparg: acts upstream of or within, TAS PMID:12163159
- Ptafr: acts upstream of or within, IMP PMID:14742561
- Ptgdr: acts upstream of or within, IMP PMID:15834430
- Pycard: acts upstream of or within, IMP PMID:15190255 | involved in, IEA; IBA
- S100a7a: acts upstream of or within, IDA PMID:21148126; IGI with Tnf PMID:21148126; IGI with Ager PMID:21148126
- S1pr3: acts upstream of or within, IMP PMID:18305483
- Scn11a: involved in, IMP PMID:17167076; IMP PMID:18270172; IMP PMID:19146922; IMP PMID:23596386; 1 more
- Scn9a: acts upstream of or within, IMP PMID:15314237
- Scyl1: acts upstream of or within, IGI with Scyl3 (occurs in motor neuron; occurs in spinal cord ventral horn) PMID:29437892; IMP (occurs in motor neuron; occurs in spinal cord ventral horn) PMID:29437892
- Scyl3: acts upstream of or within, IGI with Scyl1 (occurs in motor neuron; occurs in spinal cord ventral horn) PMID:29437892
- Selp: acts upstream of or within, IMP PMID:7688665
- Serpinb1a: involved in, IDA PMID:21683252
- Slc11a1: acts upstream of or within, IMP PMID:19116231
- Smad1: involved in, IEP PMID:12151307
- Sphk1: acts upstream of or within, IMP PMID:18305483
- Spink7 (serine peptidase inhibitor, Kazal type 7 (putative)): acts upstream of or within, IMP (occurs in colon) PMID:33722746 | involved in, IBA
- Stard7: acts upstream of or within, IMP (occurs in lung) PMID:25980009; IMP (occurs in skin) PMID:25980009
- Stat3: acts upstream of or within, ISO | involved in, IMP PMID:23453632; IMP PMID:28065600; IEA
- Stk39: involved in, IMP PMID:31786261
- Tac1: acts upstream of or within, IDA PMID:15159534 | involved in, IBA
- Tbxa2r: acts upstream of or within, IMP PMID:15834430 | involved in, IBA
- Tcirg1: acts upstream of or within, IMP PMID:23166162
- Tgfb1: acts upstream of or within, IMP PMID:1436033; IMP PMID:8421714
- Thbs1: acts upstream of or within, IMP PMID:15963261 | involved in, IEA; ISO
- Tlr4: acts upstream of or within, IMP PMID:18509511 | involved in, IMP (occurs in vascular associated smooth muscle cell; occurs in thoracic aorta; part of cellular response to lipopolysaccharide) PMID:21880694; IBA; IEA; ISO
- Tmed2: acts upstream of or within, IMP (occurs in intestine) PMID:31040128
- Tmem258: acts upstream of or within, IMP (occurs in intestine) PMID:27974209
- Tnf: acts upstream of or within, IGI with S100a7a PMID:21148126; IGI with Ager PMID:21148126; TAS PMID:8171322; TAS PMID:8387893 | involved in, IEA; ISO
- Tnfrsf1a: acts upstream of or within, IMP PMID:9551933; IMP PMID:9843922 | involved in, IEA; IBA
- Tnfrsf1b: acts upstream of or within, IMP PMID:9551933 | involved in, IEA
- Tnfrsf4: acts upstream of or within, IPI with Tnfsf4 PMID:14635034; IMP PMID:14730361 | involved in, IEA; IBA
- Tnfsf4 (tumor necrosis factor (ligand) superfamily, member 4): acts upstream of or within, IPI with Tnfrsf4 PMID:14635034 | involved in, IBA
- Tpsb2: acts upstream of or within, TAS PMID:11533057
- Traf3ip2: involved in, IDA PMID:17277779; IMP PMID:17277779; IMP PMID:18624351; IMP PMID:19155512; 4 more
- Trex1: acts upstream of or within, IMP PMID:15254239; IMP PMID:25848017; IMP PMID:28351661
- Trp73: acts upstream of or within, IMP PMID:10716451
- Tspan18: acts upstream of or within, IMP PMID:30573509 | involved in, IEA
- Tspan2: acts upstream of or within, IGI with Plp1 PMID:24038504
- Tusc2: acts upstream of or within, IMP PMID:22513871 | involved in, IBA
- Ugt1a1: acts upstream of or within, IMP PMID:33961837
- Umod: acts upstream of or within, IMP PMID:28785050
- Vnn1 (vanin 1): involved in, IMP PMID:15282320
- Vwf: acts upstream of or within, IDA PMID:30573509
- Wnk4: involved in, IMP PMID:31786261

Genes annotated directly: involved in, IBA (28):
- Ccl22 (C-C motif chemokine ligand 22)
- Ccl28 (C-C motif chemokine ligand 28)
- Cx3cl1 (C-X3-C motif chemokine ligand 1)
- Ptger3 (prostaglandin E receptor 3 (subtype EP3))
- Ccl24 (C-C motif chemokine ligand 24)
- Cd44 (CD44 antigen)
- Ccl6 (C-C motif chemokine ligand 6)
- Ccl27a (C-C motif chemokine ligand 27A)
- Ccl25 (C-C motif chemokine ligand 25)
- Ccl21a (C-C motif chemokine ligand 21 (serine))
- Ccl8 (C-C motif chemokine ligand 8)
- Cxcl10 (C-X-C motif chemokine ligand 10)
- Ccl11 (C-C motif chemokine ligand 11)
- Cxcl9 (C-X-C motif chemokine ligand 9)
- Ccl19 (C-C motif chemokine ligand 19)
- Cxcl5 (C-X-C motif chemokine ligand 5)
- Lrrd1 (leucine rich repeats and death domain containing 1)
- Pf4 (platelet factor 4)
- Cxcl13 (C-X-C motif chemokine ligand 13)
- Ccl21b (C-C motif chemokine ligand 21B (leucine))
- Ccl9 (C-C motif chemokine ligand 9)
- Ccl2 (C-C motif chemokine ligand 2)
- Ccl4 (C-C motif chemokine ligand 4)
- Ccl26 (C-C motif chemokine ligand 26)
- Xcl1 (chemokine (C motif) ligand 1)
- Ccl1 (C-C motif chemokine ligand 1)
- Tac4 (tachykinin 4)
- Ccl21c

Genes annotated directly: acts upstream of or within, ISO | involved in, IEA; ISO (5):
Tab2, Usp14, Rela, Map3k7, Trim14

Genes annotated directly: involved in, IEA; IBA (10):
Ccr3, Nlrp1b, Il36g, Il1f10, Il1a, Nlrp1a, Il36b, Il1rn, Ccr5, Il36rn

Genes annotated directly: acts upstream of or within, ISO (8):
Gna14, Ikbkb, Nfkb1, Nfkbia, Sirt6, Trim45, Trim65, Ttc1

Genes annotated directly: involved in, IEA (15):
C4a C3 Map3k20 Rarres2 AI182371 Il17a Hc Kdm4d Il17b Cxcr3 Cxcr6 C4b Il17c Bdkrb1 Il17f

Genes annotated directly: involved in, IEA; ISO (10):
Cd36, Cyba, Epx, Hyal3, Il17d, Nampt, Odam, Parp4, Pxk, Wnt5a

Genes annotated directly: involved in, ISO (4):
- Lyn (Lyn proto-oncogene, Src family tyrosine kinase)
- Crhbp (corticotropin releasing hormone binding protein)
- Hpse (heparanase)
- Vcam1 (vascular cell adhesion molecule 1)

Complexes and other annotated entities (1):
- Caspase-7 complex: involved in, NAS PMID:19782763

Further genes annotated to more specific terms (236):
Abhd17a, Acvr1, Adam17, Adcy1, Adcy8, Adora2a, Adora3, Agt, Ahcy, Ahsg, Aim2, Ak7, Alox5ap, Ano6, Aoc3, Apcs, Apip, App, Ass1, B4galt1, Bdkrb2, Bpgm, Brcc3, Brcc3dc, Btk,
C1qa, C2cd4a, C2cd4b, C5ar1, Camp, Casp1, Casp12, Casp3, Casp4, Casp6, Casp7, Casp8, Ccdc39, Ccr6, Cd24a, Cd300a, Cd6, Cd68, Cd83, Cebpb, Chia1, Chil4, Chil5, Chil6, Clec10a,
Clu, Cmtm4, Cmtm7, Cntf, Crp, Csf1r, Csnk1a1, Ctnnbip1, Cx3cr1, Cxcr2, Cysltr1, Cytl1, Dhx9, Dpp8, Dpp9, Egfr, Eif2ak1, Elane, Elp6, Enpp1, Ephb6, Ephx2, Epo, Ext1, Extl3,
F12, F3, Fads2, Fcer1a, Fcer1g, Fcgr1, Fcgr2b, Fcgr3, Fcgr4, Ffar2, Filip1l, Fpr2, Fpr3, Gja1, Gm5849, Gnat2, Grn, Gsdma, Gsdma2, Gsdma3, Gsdmc, Gsdmc2, Gsdmc3, Gsdmc4, Gsdmd,
Gsdme, Gstcd, Gzma, Gzmb, Gzmc, Hif1a, Hmgb2, Hmox1, Icam1, Ifng, Ifngr1, Ifngr2, Ighe, Ighg1, Ighg2a, Igtp, Il10, Il10ra, Il20rb, Il2ra, Il31ra, Il33, Il4, Il4ra, Il5ra,
Ins1, Ins2, Irgm1, Irgm2, Itgam, Itgb1, Itgb2, Jak2, Jam3, Jmjd8, Jun, Kdm6b, Klk1b1, Large1, Lats1, Lbp, Lcn2, Lrp1, Map2k6, Mapk11, Mapk14, Mapk8, Mapk9, Marchf5, Mavs,
Mdk, Mir155, Mir21a, Mir301, Mir7116, Mptx1, Mptx2, Myo5a, Naip1, Naip7, Nek7, Nlrp6, Nlrp9b, Notch1, Notch2, Npff, Nr3c1, Nupr1, Ogt, Orm1, Orm2, Orm3, P2rx1, Pbxip1, Pepd,
Pla2g10, Pla2g3, Plscr1, Pnma1, Pomgnt1, Pomt2, Ppbp, Prcp, Prdx2, Prf1, Psen1, Psen2, Ptn, Ptpn6, Rab44, Rasgrp1, Rbpj, Reg3a, Rtn4, S100a8, S100a9, Serpinb9, Sigirr, Slamf1, Slamf8,
Slc18a2, Slc7a2, Slc9a6, Smo, Smpd1, Snap23, Snca, Sod3, Stat5b, Syk, Tbx21, Tfrc, Timp1, Tlr1, Tlr2, Tlr3, Tlr6, Tlr9, Trem2, Trim21, Trim31, Trpv1, Tyrobp, Ufl1, Ulk4,
Unc13d, Vps13a, Vps54, Wdr83, Xpnpep1, Ywhaz, Zdhhc1, Zdhhc5, Zdhhc9, Zeb2, Zfp35
